Organism: Homo sapiens
Source: DISEASES (Jensen lab), knowledge channel; confidence from 1 to 5

Genes annotated directly (3):
- ATP2C1 (ATPase secretory pathway Ca2+ transporting 1): confidence 5, MedlinePlus
- CARD11 (caspase recruitment domain family member 11): confidence 5, MedlinePlus
- FLG (filaggrin): confidence 5, MedlinePlus

Genes annotated directly: confidence 5, MedlinePlus | confidence 4, UniProtKB-KW (10):
COL17A1, COL7A1, ITGA6, ITGB4, KRT14, KRT5, LAMA3, LAMB3, LAMC2, PLEC

Genes annotated directly: confidence 4, UniProtKB-KW (6):
- KLHL24 (kelch like family member 24)
- ITGA3 (integrin subunit alpha 3)
- DST (dystonin)
- DSP (desmoplakin)
- CD151 (CD151 molecule (Raph blood group))
- EXPH5 (exophilin 5)

Further genes annotated to more specific terms (15):
HLA-B, ERCC6, ERCC3, XPA, ERCC4, POLH, UVSSA, ERCC2, FERMT1, ERCC1, ERCC8, DDB2, XPC, ERCC5, TGM5

Term: dermatitis
A skin disease characterized by itchy, erythematous, vesicular, weeping and crusting patches of skin.
Identifier: DOID:2723
Synonyms: dermatitides; inflammatory skin disease; skin inflammation
Parent terms: is a skin disease; is a Inflammation
Child terms with annotated genes: contact dermatitis (2); photosensitivity disease (13); bullous skin disease (19); Drug Eruptions (1); Exfoliative Dermatitis (1)
